microRNA set: regulation of lipid transport (GO:0032368)
Species: Homo sapiens
Database: miEAA, GO Annotations indirect mature

microRNAs (176):
hsa-let-7a-5p, hsa-let-7b-5p, hsa-let-7c-5p, hsa-let-7d-5p, hsa-let-7e-5p, hsa-let-7f-5p, hsa-let-7g-5p, hsa-let-7i-5p, hsa-miR-105-5p, hsa-miR-1178-3p, hsa-miR-1207-5p, hsa-miR-1234-3p, hsa-miR-1237-3p, hsa-miR-124-3p, hsa-miR-1248, hsa-miR-125a-3p, hsa-miR-1272, hsa-miR-1277-5p, hsa-miR-1294, hsa-miR-1303, hsa-miR-132-5p, hsa-miR-134-5p, hsa-miR-1539, hsa-miR-154-5p, hsa-miR-17-5p,
hsa-miR-181a-5p, hsa-miR-191-3p, hsa-miR-193a-5p, hsa-miR-193b-3p, hsa-miR-193b-5p, hsa-miR-196a-5p, hsa-miR-19a-3p, hsa-miR-19b-3p, hsa-miR-202-3p, hsa-miR-2053, hsa-miR-208a-5p, hsa-miR-208b-5p, hsa-miR-26b-5p, hsa-miR-27b-5p, hsa-miR-302a-3p, hsa-miR-302b-3p, hsa-miR-302c-3p, hsa-miR-302c-5p, hsa-miR-302d-3p, hsa-miR-302e, hsa-miR-3118, hsa-miR-3141, hsa-miR-3143, hsa-miR-3159, hsa-miR-3180-5p,
hsa-miR-3187-3p, hsa-miR-3189-5p, hsa-miR-3200-3p, hsa-miR-335-5p, hsa-miR-33b-3p, hsa-miR-34a-5p, hsa-miR-34b-3p, hsa-miR-3529-3p, hsa-miR-3614-5p, hsa-miR-3665, hsa-miR-3671, hsa-miR-3689d, hsa-miR-371a-3p, hsa-miR-371b-3p, hsa-miR-372-3p, hsa-miR-373-3p, hsa-miR-382-3p, hsa-miR-382-5p, hsa-miR-3918, hsa-miR-3934-3p, hsa-miR-3940-5p, hsa-miR-3943, hsa-miR-3977, hsa-miR-412-3p, hsa-miR-423-5p,
hsa-miR-4282, hsa-miR-4315, hsa-miR-4316, hsa-miR-432-5p, hsa-miR-4421, hsa-miR-4435, hsa-miR-4458, hsa-miR-4473, hsa-miR-4500, hsa-miR-4507, hsa-miR-4514, hsa-miR-455-3p, hsa-miR-4637, hsa-miR-4645-5p, hsa-miR-4659a-3p, hsa-miR-4659b-3p, hsa-miR-4662a-5p, hsa-miR-4671-3p, hsa-miR-4673, hsa-miR-4676-5p, hsa-miR-4677-3p, hsa-miR-4679, hsa-miR-4684-5p, hsa-miR-4685-5p, hsa-miR-4692,
hsa-miR-4700-3p, hsa-miR-4701-5p, hsa-miR-4733-3p, hsa-miR-4736, hsa-miR-4755-3p, hsa-miR-4763-3p, hsa-miR-4773, hsa-miR-4778-3p, hsa-miR-4803, hsa-miR-483-3p, hsa-miR-483-5p, hsa-miR-515-3p, hsa-miR-519e-3p, hsa-miR-520a-3p, hsa-miR-520a-5p, hsa-miR-520b-3p, hsa-miR-520c-3p, hsa-miR-520d-3p, hsa-miR-520e-3p, hsa-miR-520f-3p, hsa-miR-525-5p, hsa-miR-548ae-3p, hsa-miR-548ah-3p, hsa-miR-548aj-3p, hsa-miR-548am-3p,
hsa-miR-548aq-3p, hsa-miR-548av-5p, hsa-miR-548j-3p, hsa-miR-548k, hsa-miR-548n, hsa-miR-548s, hsa-miR-548x-3p, hsa-miR-556-5p, hsa-miR-5582-3p, hsa-miR-5699-3p, hsa-miR-575, hsa-miR-582-3p, hsa-miR-588, hsa-miR-593-3p, hsa-miR-607, hsa-miR-6134, hsa-miR-627-5p, hsa-miR-6500-3p, hsa-miR-6516-3p, hsa-miR-656-3p, hsa-miR-665, hsa-miR-6732-3p, hsa-miR-6757-5p, hsa-miR-6768-3p, hsa-miR-6808-5p,
hsa-miR-6818-3p, hsa-miR-6837-5p, hsa-miR-6851-5p, hsa-miR-6868-3p, hsa-miR-6870-3p, hsa-miR-6880-5p, hsa-miR-6893-5p, hsa-miR-6895-3p, hsa-miR-6895-5p, hsa-miR-7107-5p, hsa-miR-7150, hsa-miR-744-5p, hsa-miR-769-5p, hsa-miR-7844-5p, hsa-miR-7847-3p, hsa-miR-7853-5p, hsa-miR-8054, hsa-miR-8081, hsa-miR-874-5p, hsa-miR-877-5p, hsa-miR-92a-3p, hsa-miR-93-3p, hsa-miR-937-5p, hsa-miR-940, hsa-miR-942-5p,
hsa-miR-98-5p
